TOP3A
Homo sapiens, Harmonizome dataset Pathway Commons Protein-Protein Interactions

topoisomerase (DNA) III alpha. This gene encodes a DNA topoisomerase, an enzyme that controls and alters the topologic states of DNA during transcription. This enzyme catalyzes the transient breaking and rejoining of a single strand of DNA which allows the strands to pass through one another, thus reducing the number of supercoils and altering the topology of DNA. This enzyme forms a complex with BLM which functions in the regulation of recombination in somatic cells. [provided by RefSeq, Jul 2008] (NCBI Entrez Gene Database, 7156)

Link: http://www.ncbi.nlm.nih.gov/gene/7156
Set type: interacting protein
Association: protein-protein associations from low-throughput or high-throughput protein-protein interaction data
Measurement: association by data aggregation

Genes (113):
- ALYREF (Aly/REF export factor)
- ATAD3A (ATPase family AAA domain containing 3A)
- ATAD3B (ATPase family AAA domain containing 3B)
- BLM (BLM RecQ like helicase)
- CCDC59 (coiled-coil domain containing 59)
- CDH1 (cadherin 1)
- CENPS (centromere protein S)
- CIRBP (cold inducible RNA binding protein)
- CNBP (CCHC-type zinc finger nucleic acid binding protein)
- COA5 (cytochrome c oxidase assembly factor 5)
- CSNK2A2 (casein kinase 2 alpha 2)
- DDX28 (DEAD-box helicase 28)
- EPB41 (erythrocyte membrane protein band 4.1)
- ERCC6L (ERCC excision repair 6 like DNA helicase)
- FANCA (FA complementation group A)
- FANCG (FA complementation group G)
- FANCM (FA complementation group M)
- FBL (fibrillarin rRNA 2'-O-methyltransferase)
- FUS (FUS DNA/RNA binding protein)
- GDF15 (growth differentiation factor 15)
- H1-10 (H1.10 linker histone)
- H1-5 (H1.5 linker histone, cluster member)
- HERC2 (HECT and RLD domain containing E3 ubiquitin protein ligase 2)
- HNRNPAB (heterogeneous nuclear ribonucleoprotein A/B)
- HNRNPD (heterogeneous nuclear ribonucleoprotein D)
- HNRNPU (heterogeneous nuclear ribonucleoprotein U)
- KDM1A (lysine demethylase 1A)
- KHDRBS1 (KH RNA binding domain containing, signal transduction associated 1)
- LAMA5 (laminin subunit alpha 5)
- LIG3 (DNA ligase 3)
- LLGL2 (LLGL scribble cell polarity complex component 2)
- LSM11 (LSM11, U7 small nuclear RNA associated)
- LYZ (lysozyme)
- METTL17 (methyltransferase like 17)
- MGME1 (mitochondrial genome maintenance exonuclease 1)
- MIB1 (MIB E3 ubiquitin protein ligase 1)
- MPDZ (multiple PDZ domain crumbs cell polarity complex component)
- MPG (N-methylpurine DNA glycosylase)
- MRPS22 (mitochondrial ribosomal protein S22)
- MRPS23 (mitochondrial ribosomal protein S23)
- MSH2 (mutS homolog 2)
- MSH3 (mutS homolog 3)
- NEURL4 (neuralized E3 ubiquitin protein ligase 4)
- NOL7 (nucleolar protein 7)
- NRDC (nardilysin convertase)
- NT5C2 (5'-nucleotidase, cytosolic II)
- NUCLEOLIN (nucleolin multifunctional protein)
- OBSL1 (obscurin like cytoskeletal adaptor 1)
- PALS1 (protein associated with LIN7 1, MAGUK p55 family member)
- PARD3 (par-3 family cell polarity regulator)
- PARP1 (poly(ADP-ribose) polymerase 1)
- PLK1 (polo like kinase 1)
- PML (PML nuclear body scaffold)
- POLDIP3 (DNA polymerase delta interacting protein 3)
- POLR1A (RNA polymerase I subunit A)
- POLR1B (RNA polymerase I subunit B)
- PRKDC (protein kinase, DNA-activated, catalytic subunit)
- PSMC1 (proteasome 26S subunit, ATPase 1)
- PSMD2 (proteasome 26S subunit ubiquitin receptor, non-ATPase 2)
- PSMD5 (proteasome 26S subunit, non-ATPase 5)
- PTRH1 (peptidyl-tRNA hydrolase 1 homolog)
- RAD21 (RAD21 cohesin complex component)
- RANBP9 (RAN binding protein 9)
- RBM14 (RNA binding motif protein 14)
- RBM4 (RNA binding motif protein 4)
- RECQL5 (RecQ like helicase 5)
- RIF1 (replication timing regulatory factor 1)
- RMI1 (RecQ mediated genome instability 1)
- RMI2 (RecQ mediated genome instability 2)
- RPA1 (replication protein A1)
- RPA2 (replication protein A2)
- RPA3 (replication protein A3)
- RPL17 (ribosomal protein L17)
- RPL22 (ribosomal protein L22)
- RPL23 (ribosomal protein L23)
- RPL23A (ribosomal protein L23a)
- RPL24 (ribosomal protein L24)
- RPL27A (ribosomal protein L27a)
- RPL31 (ribosomal protein L31)
- RPL35 (ribosomal protein L35)
- RPL38 (ribosomal protein L38)
- RPS10 (ribosomal protein S10)
- RPS11 (ribosomal protein S11)
- RPS13 (ribosomal protein S13)
- RPS14 (ribosomal protein S14)
- RPS15A (ribosomal protein S15a)
- RPS23 (ribosomal protein S23)
- RPS24 (ribosomal protein S24)
- RPS26 (ribosomal protein S26)
- RPS3 (ribosomal protein S3)
- RPS3A (ribosomal protein S3A)
- RPS4X (ribosomal protein S4 X-linked)
- RPS6 (ribosomal protein S6)
- RPS7 (ribosomal protein S7)
- RPS8 (ribosomal protein S8)
- RPS9 (ribosomal protein S9)
- RPUSD3 (RNA pseudouridine synthase D3)
- SARS2 (seryl-tRNA synthetase 2, mitochondrial)
- SMARCAL1 (SNF2 related chromatin remodeling annealing helicase 1)
- SRP14 (signal recognition particle 14)
- SRP9 (signal recognition particle 9)
- SSBP1 (single stranded DNA binding protein 1)
- SUB1 (SUB1 regulator of transcription)
- TERF2 (telomeric repeat binding factor 2)
- TFAM (transcription factor A, mitochondrial)
- TINF2 (TERF1 interacting nuclear factor 2)
- TP53 (tumor protein p53)
- TWNK (twinkle mtDNA helicase)
- UBC (ubiquitin C)
- XRCC1 (X-ray repair cross complementing 1)
- XRCC5 (X-ray repair cross complementing 5)
- XRCC6 (X-ray repair cross complementing 6)
- YTHDC2 (YTH N6-methyladenosine RNA binding protein C2)
